Oligodendrocyte precursor cell, Brain, Pediatric ependymoma
Homo sapiens, CellMarker 2.0

Cell Ontology: CL:0002453
Papers: Single-Cell RNA-Seq Reveals Cellular Hierarchies and Impaired Developmental Trajectories in Pediatric Ependymoma. Cancer cell 2020 (PMID 32663469)
Tissue: Brain
Condition: Pediatric ependymoma

Marker genes (3):
- OLIG1 (oligodendrocyte transcription factor 1): experiment (PMID 32663469)
- PDGFRA (platelet derived growth factor receptor alpha): experiment (PMID 32663469)
- APOD (apolipoprotein D): experiment (PMID 32663469)
